FOXE1 (forkhead box E1)
Homo sapiens, ChEA3 tissue library, fibroblast

Content: genes co-expressed with the factor in samples of this tissue

Co-expressed genes (300):
MOSPD3 MSRB1 RP4-609E1.2 CD320 RP11-445P17.6 OR2T8 OR2T32P OR2T33 KIR2DL4 CEACAMP6 OR6F1 RP11-545J16.1 TMEM101 RP11-125O5.2 PAGE5 RP11-193F5.4 DCAF8L1 RP11-669M2.2 SOAT2 ESS2 PAGE2 RP11-665C16.8 FABP5P11 PHF2 AP000344.4
AVPI1 MAGEB2 WDR45 RXFP2 YIF1B NDUFS8 CYP3A7-CYP3A51P MYG1 ARIH2P1 CARD16 HEXD NELFE SLCO1B7 CHMP6 VENTXP5 KIR2DL3 DUSP10 IGFBP6 ATP5MC1 DCAF8L2 AC024937.4 PPP1R14A S100A16 RP11-402G3.4 RP11-337C18.4
TEN1 AL589743.1 OR6R1P CAVIN3 RHOC RTL8C PSMA7 DCXR MPG NOC4L SYNGR2 PNLIP CD9 PNMA1 PSMB5 PTGER1 MRPL28 PSMC3 RP11-306K13.1 SLCO1B1 METTL26 LIPT1 DPM3 KRT81 RPL12P25
EIF6 EDEM2 DMBT1 SH3BGRL3 ZNF497 FTSJ1 S100A10 PFN1 PRSS23 DOLK SIGLEC22P MYL6 NAPRT MT1CP ATP6V0B TPST2 ELOF1 KCNK6 RAB34 COPE HMGB1P18 SNRPD2 NME1 TBCB AC092610.12
ATRAID GEMIN2 CCDC51 TRAPPC5 C19orf33 DAP NICOL1 TMED1 GALE TBC1D2 MRPS26 WDR18 RP11-12K11.1 APRT SHISA5 PEF1 RUVBL2 MRPL55 TSPAN1 SLC67A1 PSMB1 WNT16 HSPB8 EXOSC5 DNPH1
FUCA1 SIVA1 UCKL1 NDUFB10 CHLSN ARL2 YIF1A MCIDAS NUDC MAGEA12 TMEM160 CST3 TCN2 PSMC4 S100A6 NPRL2 OR14K1 PRELID1 ETHE1 TSPO MIF NANS HSPBP1 EIF5A RP11-551L14.7
TMEM147 RCE1 RASSF7 POC5 LDOC1 CYC1 SLC25A39 CAMK1 LLNLR-285B5.1 NHP2 DGCR6L PSMB3 PLK2 RNASET2 MAGEC2 PRDX5 NDUFA13 CSAG1 NDUFAB1 OVCA2 SLX1A CTD-2318O12.1 NDUFB7 TOE1 POLDIP2
GALK1 CLIC1 SPOUT1 TACO1 SCAND1 OST4 BAIAP2 STX10 AC079150.2 FARSA MIEN1 TAGLN2 YJU2 FCHSD1 CLTB UQCRC1 PPIB MTCO3P17 YTHDF2 PDCD6IPP1 SNX17 TM7SF2 FAM32A METTL27 TMEM123
RP11-481L19.2 ZACN DDOST LGALS3 INPP5K CTD-2262B20.1 ZFYVE21 ACOT7 MAEA TMEM179B PORCN NT5C EPHA5 NUBP2 COX8A LAMTOR5 EMC6 COX6B1 RP11-321N4.5 REEP4 SLC39A3 PAGE1 SLC38A5 MRPS12 SERINC2
RTL8A ST6GALNAC5 MRPL27 PSMD14 TMEM205 CLK3P2 MRPL40 CHCHD2 ARRDC1 FST C17orf100 FAHD1 SDR39U1 MYDGF FLYWCH2 MTRNR2L12 CLMB RABAC1 SLC25A1 GNG5 AC004556.1 ANK1 ELOVL1 GUK1 MRPL38
MRM2 ARL16 SPR STRA13 BAD THEM6 GRWD1 PPT2 TOMM6 FHL3 THOC3 PTPRQ PEPD FCGRT SBK2 PIGT YWHAQ CNOT6L NTN4 EMP3 G6PC3 CH507-9B2.3 RNF25 AMH ATG101
BID SIGMAR1 CCDC74A MPV17L2 DYNC2I2 TMEM191B SMIM29 CSAG4 TRMT112 NCBP2AS2 SHKBP1 BRMS1 GSTP1 RP11-315O8.1 IGKV1OR-2 CD59 AKR7A2 DHPS PPP1CA RPS5 RGS19 RPS15 ATP5ME TIMP1 KRTCAP2
